Gene set: Receptive Language Delay
Species: Homo sapiens
Database: Harmonizome dataset DisGeNET Gene-Disease Associations
Link: https://www.disgenet.org/browser/0/1/0/C0454642
Set type: disease
Association: gene-disease associations curated from genetic association studies
Measurement: genetic association by data aggregation from genome-wide association and other genetic association studies

Genes (9):
AUTS2, DYRK1A, FLCN, FOXP2, GNAO1, GRHL3, MSTO1, PAK1, UBB
